Organism: Macaca mulatta
Source: Gene Ontology annotations
Aspect: molecular function
Evidence codes: IBA biological aspect of ancestor; IEA electronic annotation; ISS sequence or structural similarity

Genes annotated directly (1):
- CMAS (cytidine monophosphate N-acetylneuraminic acid synthetase): enables, IBA; IEA; ISS

GO term: N-acylneuraminate cytidylyltransferase activity
Catalysis of the reaction: CTP + N-acylneuraminate = diphosphate + CMP-N-acylneuraminate.
Identifier: GO:0008781
Synonyms: CTP:N-acylneuraminate cytidylyltransferase activity
Parent terms: is a cytidylyltransferase activity
